# regulation of triglyceride transport

Organism: Rattus norvegicus
Source: Gene Ontology annotations
Aspect: biological process
Evidence codes: IEA electronic annotation; ISO sequence orthology

Any process that modulates the frequency, rate or extent of triglyceride transport.

Genes annotated directly (2):
- Angptl3 (angiopoietin-like 3): involved in, IEA; ISO
- Angptl4 (angiopoietin-like 4): involved in, IEA; ISO

Further genes annotated to more specific terms (6):
- Dennd5b (DENN domain containing 5B)
- Lpcat3 (lysophosphatidylcholine acyltransferase 3)
- Lpl (lipoprotein lipase)
- Mir30c1 (microRNA 30c-1)
- Mir30c2 (microRNA 30c-2)
- Prap1 (proline-rich acidic protein 1)

Identifier: GO:1905883
Synonyms: regulation of triacylglycerol transport
Parent terms: is a regulation of acylglycerol transport
Regulates: regulates triglyceride transport
Child terms with annotated genes: negative regulation of triglyceride transport (2); positive regulation of triglyceride transport (4)
